Behcet Syndrome
Homo sapiens, Harmonizome dataset DisGeNET Gene-Disease Associations

Link: https://www.disgenet.org/browser/0/1/0/C0004943
Set type: disease
Association: gene-disease associations curated from genetic association studies
Measurement: genetic association by data aggregation from genome-wide association and other genetic association studies

Genes (475):
ABCB1, ACE, ACLY, ACTB, ADA, ADA2, ADARB1, ADIPOQ, ADO, AHR, AICDA, AIF1, AIM2, AKT1, ALB, AMH, ANP32B, ANXA1, ANXA2, ANXA5, APOA1, APOB, APOE, APOH, AREG,
ARHGEF2, ARHGEF5, ARMC9, ARMH1, ARSA, ASXL1, ATF3, ATG10, ATG5, ATP12A, ATP4A, AVP, BACH2, BCL2, BLK, BLTP1, BTK, C3AR1, C4A, C4BPA, C4BPB, CA4, CALR, CAMP, CAPS,
CASP1, CASP14, CASP3, CASP8, CASP9, CASZ1, CAT, CCDC180, CCHCR1, CCL11, CCL13, CCL2, CCL20, CCL3, CCL4, CCL4L1, CCL4L2, CCL5, CCN2, CCR1, CCR3, CCR4, CCR5, CCR6, CCR7,
CD14, CD209, CD274, CD28, CD40, CD40LG, CD69, CD83, CDCA5, CDK5R1, CDKN2A, CDKN2D, CDSN, CEBPB, CEBPD, CIITA, CISH, CLEC16A, CLEC7A, CNTN5, CORT, CPB2, CPLX1, CPQ, CPVL,
CR2, CRP, CSF1, CSF2, CSF3, CTDP1, CTLA4, CTSG, CX3CL1, CX3CR1, CXCL1, CXCL10, CXCL13, CXCL5, CXCL6, CXCL8, CXCR1, CXCR2, CXCR3, CYCS, CYP1A1, CYP24A1, CYP27B1, CYP2B6, CYP2C19,
CYP2C9, DAOA, DEFA1, DEFB1, DEFB104A, DEFB104B, DEFB4A, DEFB4B, DHCR7, DICER1, DISC1, EBNA1BP2, EGF, EIF2AK2, ELANE, ENHO, ENO1, ERAP1, ERAP2, EREG, ESR1, ETFB, ETS1, F10, F2,
F5, F9, FAS, FASLG, FCGR2A, FCGR3A, FCGR3B, FCN2, FCRL3, FLNA, FLNB, FOXO1, FOXP3, FUT2, GADL1, GAL3ST1, GAS6, GATA3, GATM, GCHFR, GEM, GEMIN2, GLB1, GLI3, GP2,
GRIA2, GSTM1, GSTT1, GZMB, H2AX, HAVCR1, HAVCR2, HBB, HFE, HLA-A, HLA-B, HLA-C, HLA-DPB1, HLA-DQA1, HLA-DQB1, HLA-DRB1, HLA-E, HLA-F, HLA-G, HMGB1, HMOX1, HNRNPA1, HNRNPA2B1, HSPA14, HSPA4,
HSPA6, HSPD1, HTR2C, ICAM1, IFI16, IFNA1, IFNA13, IFNA2, IFNG, IFNL2, IKBKG, IL10, IL11, IL12A, IL12B, IL12RB1, IL12RB2, IL15, IL15RA, IL17A, IL17B, IL17D, IL17F, IL18, IL19,
IL1A, IL1B, IL1R1, IL1RN, IL2, IL20, IL22, IL23A, IL23R, IL26, IL27, IL2RA, IL2RB, IL32, IL33, IL37, IL4, IL4R, IL6, IL6ST, IL9, INTS4, IRAK1, IRAK4, IRF1,
IRF5, IRF8, ITGA2, ITGAL, ITGAM, ITGAX, ITGB2, ITGB3, JAK1, JAK2, KIDINS220, KIR2DL4, KIR2DS1, KIR3DL1, KIR3DL2, KIR3DL3, KIR3DS1, KLRC1, KLRC2, KLRC4, KLRC4-KLRK1, KLRD1, KLRK1, KRAS, KRT20,
LAMC2, LAMP1, LANCL1, LBR, LEP, LGALS3, LIG4, LIMK2, LOC105375355, LRPPRC, LTA, LYZ, MAPK1, MAPK3, MBL2, MCAM, MEFV, MIB1, MICA, MICB, MIF, MKI67, MMP12, MMP2, MMP9,
MNAT1, MPO, MRC1, MS4A1, MTHFR, MVK, NAALADL2, NAT2, NCOA5, NDEL1, NDUFB2, NEFM, NEIL1, NFKB1, NFKBIA, NGF, NHERF2, NLRP1, NLRP3, NOD1, NOD2, NOS2, NOS3, NRG1, NTRK1,
NXF1, ORM2, P4HB, PADI1, PADI4, PAFAH1B1, PANX1, PAPPA, PDCD1, PDCD1LG2, PDCD4, PDGFRL, PDIA2, PF4, PIAS1, PIEZO1, PLA2G1B, PLA2G2A, PLA2G6, POMC, PON1, POTEF, POU2F3, PPIG, PRKCQ,
PRL, PROC, PROCR, PROS1, PROZ, PRPF40A, PRSS21, PRTN3, PSMB8, PSMD7, PSORS1C1, PSTPIP1, PTPN2, PTPN22, PYCARD, QPCT, RABEPK, RBM45, REG1A, REL, RETN, RNF39, ROCK1, ROCK2, RORC,
RPSA, RUNX1, SAA1, SAG, SAT1, SCAF11, SEC14L2, SELE, SELL, SELPLG, SEMA6A, SERPINA1, SERPINE1, SF3B1, SIRT1, SLC11A1, SLC22A4, SLC22A5, SLC25A1, SLC35A1, SLC6A4, SOAT1, SOCS1, SOCS3, SOD1,
SOD2, SPG7, SPP1, STAT3, STAT4, STMN1, SUMO4, TAP1, TAP2, TBC1D9, TBX21, TEP1, TET2, TFCP2L1, TG, TGFB1, TGFBR1, TGFBR3, TGM2, THBD, TIMELESS, TIMP2, TIRAP, TLR1, TLR2,
TLR4, TLR7, TLR8, TLR9, TNF, TNFAIP3, TNFRSF13C, TNFRSF1A, TNFRSF1B, TNFSF12, TNFSF12-TNFSF13, TNFSF13, TNFSF13B, TNFSF4, TNIP1, TP53, TP63, TPI1, TRAF3IP2, TRAF5, TRD, TREM1, TRG, TRIM21, TRIM39,
TSLP, TUBA1C, TXK, TYK2, TYMS, UBAC2, UBASH3B, USO1, UTS2, VCAM1, VDR, VEGFA, VEGFB, VIP, VKORC1, VTN, VWF, WDR1, WNT3, WWC1, XPR1, YIPF7, YWHAE, ZEB2, ZNF804A
